# SLC39A12

Organism: Homo sapiens
Source: Enrichr library BioPlex 2017
Set type: proteins that physically interact with the named protein or belong to its complex
Resource: http://bioplex.hms.harvard.edu/

Genes (70):
- RDH13 (retinol dehydrogenase 13)
- SREBF2 (sterol regulatory element binding transcription factor 2)
- LETMD1 (LETM1 domain containing 1)
- GP1BB (glycoprotein Ib platelet subunit beta)
- SLC35B2 (solute carrier family 35 member B2)
- MICU2 (mitochondrial calcium uptake 2)
- TMPPE (transmembrane protein with metallophosphoesterase domain)
- AGPAT2 (1-acylglycerol-3-phosphate O-acyltransferase 2)
- MBOAT7 (membrane bound acylglycerophosphatidylinositol O-acyltransferase MBOAT7)
- DNAJC19 (DnaJ heat shock protein family (Hsp40) member C19)
- ALG12 (ALG12 alpha-1,6-mannosyltransferase)
- PGAP4 (post-GPI attachment to proteins GalNAc transferase 4)
- POM121C (POM121 transmembrane nucleoporin C)
- POM121 (POM121 transmembrane nucleoporin)
- SLC67A1 (solute carrier family 67 member 1)
- PTRH2 (peptidyl-tRNA hydrolase 2)
- TMEM39A (transmembrane protein 39A)
- GJC1 (gap junction protein gamma 1)
- MANEA (mannosidase endo-alpha)
- SLC25A51 (solute carrier family 25 member 51)
- MANEAL (mannosidase endo-alpha like)
- LEMD2 (LEM domain nuclear envelope protein 2)
- VKORC1L1 (vitamin K epoxide reductase complex subunit 1L1)
- GJA1 (gap junction protein alpha 1)
- ATP11C (ATPase phospholipid transporting 11C (ATP11C blood group))
- PODXL2 (podocalyxin like 2)
- NRAS (NRAS proto-oncogene, GTPase)
- BCL2L11 (BCL2 like 11)
- NAT14 (N-acetyltransferase 14 (putative))
- MTX1 (metaxin 1)
- NT5C3A (5'-nucleotidase, cytosolic IIIA)
- ABCD1 (ATP binding cassette subfamily D member 1)
- MBLAC2 (metallo-beta-lactamase domain containing 2)
- ULBP3 (UL16 binding protein 3)
- FXYD6 (FXYD domain containing ion transport regulator 6)
- SLC15A4 (solute carrier family 15 member 4)
- MTNAP1 (mitochondrial nucleoid associated protein 1)
- SLC25A17 (solute carrier family 25 member 17)
- GOLM1 (golgi membrane protein 1)
- ZFPL1 (zinc finger protein like 1)
- PEX16 (peroxisomal biogenesis factor 16)
- PRXL2A (peroxiredoxin like 2A)
- FAR2 (fatty acyl-CoA reductase 2)
- TMEM11 (transmembrane protein 11)
- SLC29A1 (solute carrier family 29 member 1 (Augustine blood group))
- CHSY1 (chondroitin sulfate synthase 1)
- HSD17B7 (hydroxysteroid 17-beta dehydrogenase 7)
- RAB32 (RAB32, member RAS oncogene family)
- FADS1 (fatty acid desaturase 1)
- MGAT5 (alpha-1,6-mannosylglycoprotein 6-beta-N-acetylglucosaminyltransferase)
- TLCD1 (TLC domain containing 1)
- CUX1 (cut like homeobox 1)
- MAVS (mitochondrial antiviral signaling protein)
- GPX8 (glutathione peroxidase 8 (putative))
- SLC47A1 (solute carrier family 47 member 1)
- QKI (QKI, KH domain containing RNA binding)
- SQLE (squalene epoxidase)
- ADPGK (ADP dependent glucokinase)
- GLB1L2 (galactosidase beta 1 like 2)
- APOOL (apolipoprotein O like)
- GET1 (guided entry of tail-anchored proteins factor 1)
- ABCB10 (ATP binding cassette subfamily B member 10)
- SRPRA (SRP receptor subunit alpha)
- MICU1 (mitochondrial calcium uptake 1)
- MUL1 (mitochondrial E3 ubiquitin protein ligase 1)
- ACSL4 (acyl-CoA synthetase long chain family member 4)
- PTPN1 (protein tyrosine phosphatase non-receptor type 1)
- ABHD12 (abhydrolase domain containing 12, lysophospholipase)
- ABHD14A (abhydrolase domain containing 14A)
- SELENOT (selenoprotein T)
